developmental and epileptic encephalopathy 34
Rattus norvegicus, Rat Genome Database disease ontology annotations

A developmental and epileptic encephalopathy characterized by infantile onset of refractory migrating focal seizures, developmental regression and severe global impairment that has material basis in homozygous or compound heterozygous mutation in the SLC12A5 gene on chromosome 20q12.

Identifier: DOID:0080460
Synonyms: DEE34; early infantile epileptic encephalopathy 34; EIEE34
Parent terms: is a early infantile epileptic encephalopathy; is a autosomal recessive disease; is a developmental and epileptic encephalopathy
Evidence codes: ISO sequence orthology

Genes annotated directly (1):
- Slc12a5 (solute carrier family 12 member 5): ISO from ClinVar PMID:16199547 | susceptibility, ISO from OMIM
